# negative regulation of activation of membrane attack complex

Organism: Rattus norvegicus
Source: Gene Ontology annotations
Aspect: biological process
Evidence codes: IBA biological aspect of ancestor; IDA direct assay; IEA electronic annotation; ISO sequence orthology; ISS sequence or structural similarity

Any process that stops, prevents, or reduces the frequency, rate or extent of the activation of the membrane attack complex components of the complement cascade.

Genes annotated directly (4):
- Cd59b (CD59b molecule): acts upstream of or within, ISO | involved in, IDA PMID:15843577; IBA; IEA; ISO
- Clu (clusterin): involved in, ISS; ISO
- LOC134480016 (urinary protein 3): involved in, IBA
- Rup2l2 (urinary protein 2 like 2): involved in, IBA

Identifier: GO:0001971
Synonyms: down regulation of activation of membrane attack complex; down-regulation of activation of membrane attack complex; downregulation of activation of membrane attack complex; negative regulation of activation of MAC; negative regulation of MAC assembly; negative regulation of MAC formation
Parent terms: is a regulation of activation of membrane attack complex; is a negative regulation of complement activation
Regulates: negatively regulates activation of membrane attack complex
